# MAPK7

Organism: Homo sapiens
Source: Harmonizome dataset Pathway Commons Protein-Protein Interactions
Set type: interacting protein
Association: protein-protein associations from low-throughput or high-throughput protein-protein interaction data
Measurement: association by data aggregation

mitogen-activated protein kinase 7. The protein encoded by this gene is a member of the MAP kinase family. MAP kinases act as an integration point for multiple biochemical signals, and are involved in a wide variety of cellular processes such as proliferation, differentiation, transcription regulation and development. This kinase is specifically activated by mitogen-activated protein kinase kinase 5 (MAP2K5/MEK5). It is involved in the downstream signaling processes of various receptor molecules including receptor type kinases, and G protein-coupled receptors. In response to extracelluar signals, this kinase translocates to cell nucleus, where it regulates gene expression by phosphorylating, and activating different transcription factors. Four alternatively spliced transcript variants of this gene encoding two distinct isoforms have been reported. [provided by RefSeq, Jul 2008] (NCBI Entrez Gene Database, 5598)

Genes (576):
YWHAB, VAC14, HNF4A, GNAI1, ERG, RHEB, PTPN1, MAPRE1, ERLIN2, CISD2, PSEN1, RAB5C, AP1M2, RAB5A, ADAM10, PFDN5, COMMD3, PIN1, RPS6KA5, RPS6KB2, EXOC3, ARHGAP8, SNX13, RMND1, STAT3,
MYCBP, SNX3, ZWINT, FOS, TFRC, GDI2, SHB, MAP2K4, ATP6V1E1, SCP2, MYO7B, VBP1, SAR1A, USH1C, CCDC50, EXOC2, SMC3, GOLIM4, TOM1, GANAB, AP3D1, VPS35, SDF4, BAG3, AP1G1,
JUN, SYNJ2BP, ASAH1, ZW10, ELF4, GLYR1, MACIR, PFDN4, BLOC1S5, SKP1, CFL1, GPRC5A, VPS16, XPOT, CDK4, BCAP31, UBC, VPS4A, PLEKHG3, STAG1, UHRF1, EXOC7, PTK2, VPS37B, TRRAP,
ELK1, ARL8A, COG3, NR1I2, EXOC6, AGK, DCTN3, TP53, PIK3C2B, PLEK2, TXLNA, PLEKHA2, MEF2C, PDCD6, SYK, OSBP, RAB3GAP1, NUDC, PRKAG1, WASL, DIAPH1, DGKQ, EIF2B1, ATP6V1A, AP2B1,
RAB19, SMC1A, DUSP6, PPP2CA, RAB9A, SMAD4, MYLK2, STAT4, GOLPH3, ANXA2, WASHC2A, RIMS1, COPG1, PLIN3, ELMO3, PDCD6IP, PPP2R1A, CNN2, CHMP2A, VPS25, SCAMP2, RAB2A, RAP1GDS1, TBC1D4, TLN2,
EHF, YWHAE, NUP50, BET1, ECSIT, RABL3, LMO7, ACTN4, RPS6KA6, IQGAP3, PIK3R1, NSF, ANXA4, CADPS2, MYH9, PRKAB1, ATP6V1D, VPS29, TUBB, RAB13, ACAP2, PLEKHF2, VAMP3, MAPK8IP3, RAN,
MAPK1, ELF3, COPE, RAB7A, VPS51, PPP1CA, HSPA5, CDC42, EHD4, SMC2, SMAD2, EGLN3, ACTB, RPS6KA1, RACGAP1, RAB8A, ABR, PPP2R5D, KIF5B, ADRM1, STXBP3, PKM, KLC2, CHMP1B, ACOT11,
ATM, RHOT2, SEPTIN10, EIF2D, TAF1, SEC61B, ARCN1, MEF2D, DIDO1, FLNB, DOCK6, RABL6, NIBAN2, RAB5B, VPS33B, GRIPAP1, VAPB, SPIC, EIF2B2, PPP1CB, MAD2L1, JAK1, RHOT1, CASK, SLC30A9,
GAA, STAT6, VPS28, PLEKHA7, EPS8L3, ANKRD11, GBF1, MEF2A, LDHC, RAF1, ARL2, TRAPPC3, YWHAZ, CTNND1, AHNAK, RABAC1, MYOF, CDC37, PLS1, DOCK5, EXOC4, KLC1, WASF2, PLEKHH1, SNX1,
GAPDH, AIDA, ATP6V0D1, FLI1, ATG5, BCCIP, PDS5B, UNC93B1, BLOC1S6, RAB23, VAV2, STX18, CALR, DSG1, PDCD4, SCAMP3, ATP5F1A, ANXA1, RAB33B, SGK1, SNX4, SEPTIN14, USP8, CDK1, SNX5,
RAB18, CTNNB1, SNPH, ERGIC1, ATP6V1C2, PPM1A, ETS1, ARL1, VPS26A, ARHGEF10L, SNX2, DSC1, RSF1, SCAMP1, PHB2, ELK3, MARK2, IQGAP2, FEV, SYNE2, DYNC1H1, STAT5A, SEPTIN8, STX3, RINT1,
TAP2, RSU1, CLTA, EPS8L2, KLC4, ELF1, ATP6V1B2, STX5, ATP6V1C1, SEPTIN11, RAB17, HOOK1, HLA-C, TXLNG, COG4, E2F1, ANXA3, DNMBP, PFDN2, RRAS2, CSNK1A1, PRKDC, HSP90B1, RALA, ZFYVE1,
SCARB2, RBX1, EPS8, DST, TJP2, ANXA7, CDC42BPB, RAP2B, IST1, SMC4, MAP3K2, RIF1, PML, NCAPG, SCFD2, FSCN1, GJA1, DUSP3, VTA1, VPS36, ANXA9, URGCP, RACK1, KIFC1, LGR5,
LGMN, DYNC1LI2, GNAI3, LRP10, CLTC, GOSR1, ANXA11, EIF2B5, CPNE3, NSMCE3, SEL1L, RPS6KA4, ANXA5, MAPK14, EXOC5, GNAI2, ASPSCR1, ERF, ATP6V0C, RXRA, SPTBN1, ARL6IP1, VAMP8, CCND1, RAB14,
PITPNA, DNM2, UCHL3, HSPA1B, DCTN2, ARHGAP35, GOPC, BAZ1B, STX17, RTN3, GSK3B, MAP2K5, PHB1, DOCK1, HTT, MAP2K2, NRF1, TAGLN2, YWHAH, HSP90AA1, CAB39, STAM, GOLGB1, LAMP1, SH2D2A,
ERGIC3, GABPA, RAB11B, PRAF2, KIF20B, ZBED10P, STX4, OSBPL10, SEPTIN9, PRKCD, ARAP1, MAPK3, SEC61A1, CDK5, MAPK8, FGF21, BCAP29, ELF2, PITPNB, BIN1, SNF8, DYNC1I2, RAB35, STARD10, RANBP17,
ETV3, CHMP5, ILKAP, SPIB, PPP3CA, SEC22B, MKNK1, CDC5L, CHRNA7, MAP2K3, STAT2, KIF1A, AP2A1, SNX14, SPI1, PPP2R1B, TAP1, RALB, NAPG, SNX12, GIGYF2, CHD4, STARD5, HCFC1, ATP6V1H,
RANGAP1, GNAS, MCM2, PTP4A1, PPP1R9B, MKNK2, DUSP7, PFDN6, RAB1A, SNCA, ULK3, PFDN1, PTPRR, TRIM24, VAPA, PGAM5, EXOC1, SWAP70, PPP1R7, HSPA4, JUP, VPS18, XPO4, PLEKHA5, ELK4,
ELF5, MAX, TRIM28, FRMPD3, SEC31A, MOSPD2, CHP1, CHMP1A, CPNE1, DGKK, CDIPT, EPHA2, STAMBPL1, CHD3, XPO7, RABEP1, GNB1, SNAP23, VTI1A, TPX2, ERLIN1, STOML2, IPCEF1, TM9SF1, NRAS,
MVP, PKN2, EIF2B3, COPZ1, VASP, RAB21, RPS6KA3, DLG1, STEAP3, SEC23A, CACYBP, FNBP1L, IQGAP1, FGD4, SPDEF, STX16, USE1, COPB2, ARF4, RANBP1, CSNK2A2, ZFPL1, TLN1, SEPTIN2, PPP5C,
DUSP4, YWHAG, ATG7, RAP1A, PRKAR2A, KIF2A, NRBP1, FLOT1, BAZ1A, CKAP5, RASL11A, STAT1, RAB6A, RAC1, AKT1S1, PPP4R3A, TMED10, MTOR, EIF2B4, APP, STAT5B, GRB2, LIN7C, SIGMAR1, RAPGEF4,
STX12, TRAPPC4, RAB43, SCFD1, SLC25A33, GOSR2, VPS33A, ARF1, KIF4A, MAP2K1, SACM1L, LRCH4, VAMP7, CNPY3, RPS6KC1, EXOC8, CANX, PDS5A, PPP2CB, TEC, SGK3, MAPKAPK2, PLA2G4A, PLEC, TJP1,
CENPV, PLA2G4B, RAB10, HSP90AB1, GNA11, ATP6V1G1, STXBP2, EHD1, RPS6KA2, EPB41L2, ANXA6, VIPAS39, USP9X, VPS4B, ZWILCH, TP53BP2, TNFAIP8, COPB1, HGS, SEPTIN7, RPS6KB1, SPECC1L, SFT2D3, RHOA, MAPKAPK3,
MYC

Link: http://www.ncbi.nlm.nih.gov/gene/5598
